Organism: Mus musculus
Source: miEAA, MNDR mature

microRNAs (2):
- mmu-miR-31-5p
- mmu-miR-375-3p

microRNA set: cutaneous Paget's disease
